# neural retina (part 2 of 3)

Organism: Mus musculus
Source: Alliance of Genome Resources curated wild-type expression
Aspect: anatomical structure
Further genes annotated only to more specific terms: 1304

Genes expressed here, continued:
- Rbpms: (TS23, RNA in situ) PMID:21267068; (TS21, immunohistochemistry) PMID:35191836; 2 more
- Mir129-2: (TS23, RNA in situ) PMID:21267068
- Ube2g1: (TS23, RNA in situ) PMID:21267068
- Nol4: (TS23, RNA in situ) PMID:21267068
- Mir671: (TS23, RNA in situ) PMID:21267068
- Add2: (TS23, RNA in situ) PMID:21267068
- Syn1: (TS23, RNA in situ) PMID:21267068
- Dhcr24: (TS23, RNA in situ) PMID:21267068
- Mir17: (TS23, RNA in situ) PMID:21267068
- Zfp462: (TS23, RNA in situ) PMID:21267068
- Polr2b: (TS23, RNA in situ) PMID:21267068
- Rassf4: (TS23, RNA in situ) PMID:21267068
- Ptprs: (TS23, RNA in situ) PMID:21267068
- Galnt14: (TS23, RNA in situ) PMID:21267068
- Mgst3: (TS23, RNA in situ) PMID:21267068
- Fhod1: (TS23, RNA in situ) PMID:21267068
- Sbf1: (TS23, RNA in situ) PMID:21267068
- Gria1: (TS23, RNA in situ) PMID:21267068
- Plekha1 (pleckstrin homology domain containing A1): (TS23, RNA in situ) PMID:21267068
- Rbfox3: (TS25, immunohistochemistry) PMID:17729288
- Dusp26: (TS23, RNA in situ) PMID:21267068
- Prkca: (TS28, immunohistochemistry) PMID:32994318
- Zfp60: (TS23, RNA in situ) PMID:21267068
- Klhl7: (TS23, RNA in situ) PMID:21267068
- Rad51b: (TS23, RNA in situ) PMID:21267068
- Rara: (TS20, RNA in situ) PMID:9240560
- Vax2: (TS22, RNA in situ) PMID:11456441; (TS22, RNA in situ) PMID:10421837; 8 more
- Mapk8 (mitogen-activated protein kinase 8): (TS23, RNA in situ) PMID:21267068
- Dcx: (TS25, RNA in situ) PMID:16099729; (TS23, RNA in situ) PMID:21267068
- Acbd5: (TS23, RNA in situ) PMID:21267068
- Ppfia1: (TS28, immunohistochemistry) PMID:21618221
- Ptp4a1: (TS23, RNA in situ) PMID:21267068
- Adarb2: (TS23, RNA in situ) PMID:21267068
- Ep300: (TS26, immunohistochemistry) PMID:10610021
- Sms: (TS23, RNA in situ) PMID:21267068
- Mir679: (TS23, RNA in situ) PMID:21267068
- Gdpd5: (TS23, RNA in situ) PMID:21267068
- Apbb2: (TS24, RNA in situ) PMID:11180952; (TS26, RNA in situ) PMID:11180952; 2 more
- Nyap1: (TS23, RNA in situ) PMID:21267068
- Dnajb6: (TS23, RNA in situ) PMID:10021343
- Gdf6: (TS23, RNA in situ) PMID:21267068
- Tspan17: (TS23, RNA in situ) PMID:21267068
- Gdap2: (TS23, RNA in situ) PMID:21267068
- Gdap1l1: (TS23, RNA in situ) PMID:21267068
- Slc22a13: (TS23, RNA in situ) PMID:21267068
- Hyls1: (TS23, RNA in situ) PMID:15843405
- Pcmtd1: (TS23, RNA in situ) PMID:21267068
- Rnu6atac: (TS20, RNA in situ) PMID:25492806; (TS22, RNA in situ) PMID:25492806
- Pdgfb (platelet derived growth factor subunit B): (TS22, immunohistochemistry) PMID:7649812
- Ric8a: (TS23, RNA in situ) PMID:21267068
- Stmn3: (TS23, RNA in situ) PMID:21267068
- Gabarapl1: (TS23, RNA in situ) PMID:21267068
- Pdzd4: (TS23, RNA in situ) PMID:21267068
- Pim1: (TS25, RNA in situ) PMID:10713710
- Arxes1: (TS23, RNA in situ) PMID:21267068
- Zfp972: (TS23, RNA in situ) PMID:21267068
- Gprasp2: (TS23, RNA in situ) PMID:21267068
- 2310022B05Rik: (TS23, RNA in situ) PMID:21267068
- Notch2: (TS21, RNA in situ) PMID:15882997
- Cntn1 (contactin 1): (TS23, RNA in situ) PMID:21267068
- Nedd1: (TS22, immunohistochemistry) PMID:18239929; (TS19, immunohistochemistry) PMID:18239929
- Draxin: (TS23, RNA in situ) PMID:21267068
- Ctnna1: (TS23, immunohistochemistry) PMID:27616714
- Fgf3: (TS24, RNA in situ) PMID:18270576; (TS20, RNA in situ) PMID:18270576
- Tle3: (TS24, RNA in situ) PMID:8989517
- Ascl1: (TS23, RNA in situ) PMID:8217843; (TS25, immunohistochemistry) PMID:19191219; 1 more
- Lect2: (TS23, RNA in situ) PMID:21267068
- Acat3: (TS23, RNA in situ) PMID:21267068
- Amy: (TS23, RNA in situ) PMID:21267068
- Mitf: (TS20, immunohistochemistry) PMID:23624311; (TS23, RNA in situ) PMID:21267068
- Dstn: (TS23, RNA in situ) PMID:21267068
- Rtl8c: (TS23, RNA in situ) PMID:21267068
- Hspa8: (TS26, RNA in situ) PMID:8974842; (TS22, RNA in situ) PMID:8974842; 4 more
- Trp53 (transformation related protein 53): (TS26, immunohistochemistry) PMID:22714890
- Ect2: (TS27, RNA in situ) PMID:18270576; (TS24, RNA in situ) PMID:18270576; 1 more
- Sez6l (seizure related 6 homolog like): (TS23, RNA in situ) PMID:21267068
- Myt1l: (TS21, RNA in situ) PMID:24214099
- Parp6: (TS23, RNA in situ) PMID:21267068
- Peli1: (TS23, RNA in situ) PMID:21267068
- Porcn: (TS23, RNA in situ) PMID:21267068
- Cyb5b: (TS23, RNA in situ) PMID:21267068
- Fiz1 (Flt3 interacting zinc finger protein 1): (TS23, RNA in situ) PMID:21267068
- Akap6: (TS23, RNA in situ) PMID:21267068
- Mthfd1l: (TS23, RNA in situ) PMID:21267068
- Nacad: (TS23, RNA in situ) PMID:21267068
- Drd5: (TS23, RNA in situ) PMID:21267068
- Crebzf: (TS23, RNA in situ) PMID:21267068
- Wt1: (TS26, immunohistochemistry) PMID:12609742
- Nuak2: (TS23, RNA in situ) PMID:21267068
- Map6: (TS23, RNA in situ) PMID:21267068
- Ppp2r1a: (TS23, immunohistochemistry) PMID:18432318
- Tesk2: (TS23, RNA in situ) PMID:21267068
- Scd3: (TS23, RNA in situ) PMID:21267068
- Bex2: (TS23, RNA in situ) PMID:21267068
- Ints6: (TS26, RNA in situ) PMID:11180952; (TS24, RNA in situ) PMID:11180952; 1 more
- Pgap2: (TS19, knock-in reporter) PMID:31232685
- Galns: (TS24, RNA in situ) PMID:20503373
- Atf7ip (activating transcription factor 7 interacting protein): (TS24, RNA in situ) PMID:10777215
- Neo1: (TS20, RNA in situ) PMID:10843775; (TS19, RNA in situ) PMID:10843775
- Rrm1 (ribonucleotide reductase M1): (TS23, RNA in situ) PMID:21267068
- Gpm6a: (TS23, RNA in situ) PMID:21267068
- Lnpk: (TS23, RNA in situ) PMID:21267068
- Tfdp2: (TS23, RNA in situ) PMID:21267068
- Tmem35a: (TS23, RNA in situ) PMID:21267068
- 5830411J07Rik: (TS23, RNA in situ) PMID:21267068
- Tbx3: (TS19, RNA in situ) PMID:37126314; (TS17, RNA in situ) PMID:37126314; 1 more
- Slc2a1: (TS23, RNA in situ) PMID:21267068
- Slit2: (TS25, RNA in situ) PMID:10433822; (TS23, RNA in situ) PMID:10433822
- Klf7: (TS23, RNA in situ) PMID:21267068
- Svop: (TS23, RNA in situ) PMID:21267068
- Spns2: (TS23, RNA in situ) PMID:21267068
- Olfm2: (TS23, RNA in situ) PMID:21267068
- Irx5: (TS24, RNA in situ) PMID:10704856
- Ctif: (TS23, RNA in situ) PMID:21267068
- Lonrf2: (TS23, RNA in situ) PMID:21267068
- Crim1 (cysteine rich transmembrane BMP regulator 1): (TS23, RNA in situ) PMID:10842084; (TS26, RNA in situ) PMID:10842084
- Lamp1: (TS23, RNA in situ) PMID:21267068
- Neurog2: (TS20, RNA in situ) PMID:24148613; (TS23, RNA in situ) PMID:21267068
- Kdm1a: (TS21, RNA in situ) PMID:21856776
- Tbc1d24: (TS23, RNA in situ) PMID:21267068
- Crabp1: (TS27, RNA in situ) PMID:11180952; (TS24, immunohistochemistry) PMID:8393814; 3 more
- Col2a1: (TS26, RNA in situ) PMID:9112989; (TS22, RNA in situ) PMID:9112989
- Tmem176b: (TS23, RNA in situ) PMID:21267068
- Insig1: (TS23, RNA in situ) PMID:21267068
- Pi16: (TS23, RNA in situ) PMID:21267068
- Tagln2: (TS27, RNA in situ) PMID:18270576
- Tpgs2: (TS23, RNA in situ) PMID:21267068
- Rala: (TS23, RNA in situ) PMID:21267068
- Kdr (kinase insert domain protein receptor): (TS24, RNA in situ) PMID:20439428
- Idh1: (TS21, RNA in situ) PMID:30333037; (TS23, RNA in situ) PMID:21267068
- Slc39a3: (TS23, RNA in situ) PMID:21267068
- Mllt11: (TS21, RNA in situ) PMID:24839873; (TS23, RNA in situ) PMID:21267068; 1 more
- Hes5: (TS23, RNA in situ) PMID:21267068; (TS20, RNA in situ) PMID:24148613
- Shb: (TS23, RNA in situ) PMID:21267068
- Tcf7l2: (TS21, RNA in situ) PMID:21856776; (TS27, RNA in situ) PMID:18270576; 2 more
- Plppr3: (TS23, RNA in situ) PMID:21267068
- Ca2 (carbonic anhydrase 2): (TS24, RNA in situ) PMID:18270576; (TS27, RNA in situ) PMID:18270576
- Wfdc1: (TS24, RNA in situ) PMID:39947419; (TS20, RNA in situ) PMID:39947419; 2 more
- Optn: (TS28, immunohistochemistry) PMID:15607428
- Bub1b: (TS23, RNA in situ) PMID:21267068
- Amelx: (TS20, immunohistochemistry) PMID:19097165; (TS19, immunohistochemistry) PMID:19097165
- Parvb: (TS23, RNA in situ) PMID:21267068
- Slc13a2: (TS23, RNA in situ) PMID:21267068
- Sulf2: (TS24, RNA in situ) PMID:20503373
- Phf24: (TS23, RNA in situ) PMID:21267068
- Slc26a9: (TS23, RNA in situ) PMID:21267068
- Dvl3: (TS23, RNA in situ) PMID:21267068
- Rpgr (retinitis pigmentosa GTPase regulator): (TS23, RNA in situ) PMID:21267068
- Chd8: (TS22, RNA in situ) PMID:30277262; (TS20, RNA in situ) PMID:30277262
- Eva1c: (TS22, immunohistochemistry) PMID:24040182
- Ywhaz (tyrosine 3-monooxygenase/tryptophan 5-monooxygenase activation protein, zeta polypeptide): (TS24, RNA in situ) PMID:11180952; (TS27, RNA in situ) PMID:11180952; 1 more
- Myt1: (TS21, RNA in situ) PMID:24214099; (TS20, RNA in situ) PMID:24214099; 1 more
- Dcdc5: (TS23, RNA in situ) PMID:21267068
- Celf4: (TS23, RNA in situ) PMID:21267068
- Tox2: (TS22, RNA in situ) PMID:15496829
- Stk24: (TS23, immunohistochemistry) PMID:34518307
- Reep2: (TS23, RNA in situ) PMID:21267068
- St8sia4: (TS23, RNA in situ) PMID:21267068
- Amz2: (TS23, RNA in situ) PMID:21267068
- Jak2: (TS23, RNA in situ) PMID:21267068
- Atp6v0c: (TS23, RNA in situ) PMID:21267068
- Taf13: (TS23, RNA in situ) PMID:21267068
- Esrrg: (TS24, RNA in situ) PMID:11025225
- Tspyl4: (TS23, RNA in situ) PMID:21267068
- Vax2os: (TS20, RNA in situ) PMID:22128341; (TS22, RNA in situ) PMID:22128341; 1 more
- Dlx2: (TS25, immunohistochemistry) PMID:10516593
- Qki: (TS23, RNA in situ) PMID:21267068
- 4833439L19Rik (RIKEN cDNA 4833439L19 gene): (TS23, RNA in situ) PMID:21267068
- Dpp6 (dipeptidylpeptidase 6): (TS23, RNA in situ) PMID:21267068
- Rnf144b: (TS23, RNA in situ) PMID:21267068
- Spag9: (TS23, RNA in situ) PMID:21267068
- Pimreg: (TS27, RNA in situ) PMID:18270576; (TS24, RNA in situ) PMID:18270576; 1 more
- Atp5if1: (TS23, RNA in situ) PMID:21267068
- Cyb561a3: (TS23, RNA in situ) PMID:21267068
- Tox: (TS23, RNA in situ) PMID:21267068
- Abcg1: (TS28, RNA in situ) PMID:19633360
- Irx3: (TS24, RNA in situ) PMID:10704856; (TS20, RNA in situ) PMID:9817915; 1 more
- Rtl6: (TS23, RNA in situ) PMID:21267068
- Snrpn: (TS23, RNA in situ) PMID:21267068
- Mir470: (TS23, RNA in situ) PMID:21267068
- Slc6a9: (TS28, immunohistochemistry) PMID:22411557
- Zc4h2: (TS23, RNA in situ) PMID:21267068
- Stmp1 (short transmembrane mitochondrial protein 1): (TS22, RNA in situ) PMID:36368158
- Csnk1e: (TS23, RNA in situ) PMID:21267068
- Dnajc6: (TS23, RNA in situ) PMID:21267068
- Hkdc1: (TS23, RNA in situ) PMID:21267068
- Rtn3: (TS23, RNA in situ) PMID:21267068
- Slitrk1: (TS26, RNA in situ) PMID:19924824
- Tm9sf4: (TS28, immunohistochemistry) PMID:38719197
- Mtus2: (TS23, RNA in situ) PMID:21267068
- Numbl: (TS25, immunohistochemistry) PMID:23197712; (TS27, immunohistochemistry) PMID:23197712; 4 more
- Brpf1 (bromodomain and PHD finger containing, 1): (TS22, knock-in reporter) PMID:24646517; (TS20, knock-in reporter) PMID:24646517; 1 more
- Arhgap44: (TS23, RNA in situ) PMID:21267068
- Vav3: (TS23, RNA in situ) PMID:21267068
- Foxp1: (TS20, RNA in situ) PMID:18270576
- Pcdhb4: (TS23, RNA in situ) PMID:21267068
- 2310065F04Rik: (TS23, RNA in situ) PMID:21267068
- Rmdn3: (TS23, RNA in situ) PMID:18084773; (TS24, immunohistochemistry) PMID:18084773
- Scg5: (TS23, RNA in situ) PMID:21267068
- Fcho1: (TS23, RNA in situ) PMID:21267068
- Tdg: (TS26, RNA in situ) PMID:9794235
- E030030I06Rik: (TS23, RNA in situ) PMID:21267068
- Psd: (TS23, RNA in situ) PMID:21267068
- Atp6v0e2 (ATPase, H+ transporting, lysosomal V0 subunit E2): (TS23, RNA in situ) PMID:21267068
- Pnisr: (TS23, RNA in situ) PMID:21267068
- Jdp2: (TS23, RNA in situ) PMID:21267068
- Atp13a2: (TS23, RNA in situ) PMID:21267068
- Nefm (neurofilament, medium polypeptide): (TS27, immunohistochemistry) PMID:19459208; (TS27, immunohistochemistry) PMID:22411557; 3 more
- Epha6: (TS23, RNA in situ) PMID:21267068; (TS24, RNA in situ) PMID:26941654
- Nckap1: (TS23, RNA in situ) PMID:21267068
- Ppp1r17: (TS23, RNA in situ) PMID:21267068
- Wwtr1: (TS20, immunohistochemistry) PMID:30862798
- Cntn2: (TS23, RNA in situ) PMID:21267068; (TS25, immunohistochemistry) PMID:8089271; 1 more
- Mapt: (TS23, RNA in situ) PMID:21267068
- Pgm2l1: (TS23, RNA in situ) PMID:21267068
- Poc5: (TS23, RNA in situ) PMID:21267068
- Irx1: (TS24, RNA in situ) PMID:10704856
- Sdk1: (TS23, RNA in situ) PMID:21267068
- Cadm3: (TS23, RNA in situ) PMID:21267068
- Pdxp: (TS23, RNA in situ) PMID:21267068
- Srgap2: (TS19, RNA in situ) PMID:19137586; (TS20, RNA in situ) PMID:19137586
- Tle1: (TS23, RNA in situ) PMID:21267068; (TS21, RNA in situ) PMID:21856776
- Cend1: (TS23, RNA in situ) PMID:21267068
- Glul: (TS20, RNA in situ) PMID:18270576; (TS27, RNA in situ) PMID:18270576; 2 more
- Atat1: (TS23, RNA in situ) PMID:21267068
- Myf6: (TS23, RNA in situ) PMID:21267068
- 9330159F19Rik: (TS23, RNA in situ) PMID:21267068
- Bnip5: (TS23, RNA in situ) PMID:21267068
- Lalba: (TS23, RNA in situ) PMID:21267068
- Slc38a1: (TS23, RNA in situ) PMID:21267068
- Kdm4b (lysine (K)-specific demethylase 4B): (TS23, RNA in situ) PMID:21267068
- Crmp1: (TS23, RNA in situ) PMID:21267068
- Pacs2: (TS23, RNA in situ) PMID:21267068
- Ccser2: (TS23, RNA in situ) PMID:21267068
- D030044L04Rik: (TS23, RNA in situ) PMID:21267068
- Rhno1: (TS23, RNA in situ) PMID:21267068
- Chd2: (TS22, RNA in situ) PMID:30277262
- Gpr37: (TS23, RNA in situ) PMID:21267068
- Prkce: (TS23, RNA in situ) PMID:21267068
- Mdm2: (TS26, immunohistochemistry) PMID:22714890
- Dll4 (delta like canonical Notch ligand 4): (TS25, RNA in situ) PMID:19191219; (TS22, RNA in situ) PMID:19191219; 1 more
- Cdin1 (CDAN1 interacting nuclease 1): (TS23, RNA in situ) PMID:21267068
- Nrp1: (TS23, RNA in situ) PMID:8748368
- A2m: (TS23, RNA in situ) PMID:21267068
- Dhcr7: (TS23, RNA in situ) PMID:21267068
- Slc24a3: (TS23, RNA in situ) PMID:21267068
- Gnl3: (TS23, RNA in situ) PMID:21267068
- Abca3: (TS23, RNA in situ) PMID:21267068
- Sox4: (TS27, RNA in situ) PMID:11180952; (TS26, RNA in situ) PMID:11180952; 2 more
- Ckm: (TS23, RNA in situ) PMID:21267068
- Rnu12: (TS22, RNA in situ) PMID:25492806; (TS20, RNA in situ) PMID:25492806
- Epha5: (TS25, knock-in reporter) PMID:19326470
- Pik3cd: (TS23, RNA in situ) PMID:21267068
- Slc25a27: (TS23, RNA in situ) PMID:21267068
- Hmgn3: (TS27, immunohistochemistry) PMID:18502697
- Cxcl14: (TS27, RNA in situ) PMID:23727298; (TS24, RNA in situ) PMID:23727298
- Mxd1: (TS28, RNA in situ) PMID:9519870
- Tcaf1: (TS23, RNA in situ) PMID:21267068
- Cyp4x1: (TS23, RNA in situ) PMID:21267068
- Arhgef25: (TS25, immunohistochemistry) PMID:21663592
- Tlr7: (TS24, immunohistochemistry) PMID:40521682; (TS20, immunohistochemistry) PMID:40521682; 2 more
- Mir34b: (TS23, RNA in situ) PMID:21267068
- Zfp219: (TS23, RNA in situ) PMID:21267068
- Rnf208: (TS23, RNA in situ) PMID:21267068
- Map1lc3a: (TS24, immunohistochemistry) PMID:23052835
- Ube2j1: (TS23, RNA in situ) PMID:21267068
- Rassf1: (TS20, RNA in situ) PMID:18270576; (TS24, RNA in situ) PMID:18270576; 1 more
- Slc25a22: (TS23, RNA in situ) PMID:21267068
- Kcnk1: (TS23, RNA in situ) PMID:21267068
- Fstl1 (follistatin-like 1): (TS20, RNA in situ) PMID:17129766
- Bhlhe22: (TS24, RNA in situ) PMID:14643684; (TS27, immunohistochemistry) PMID:22411557; 2 more
- Psen1: (TS23, RNA in situ) PMID:21267068
- Foxg1: (TS22, knock-in reporter) PMID:15240555
- Ofd1: (TS24, RNA in situ) PMID:11179005
- Cep170b: (TS23, RNA in situ) PMID:21267068
- Heatr5a (HEAT repeat containing 5A): (TS23, RNA in situ) PMID:21267068
- Eya3: (TS17, RNA in situ) PMID:9006082
- Smc4: (TS23, RNA in situ) PMID:21267068
- Six6: (TS21, RNA in situ) PMID:16765103; (TS21, RT-PCR) PMID:16765103; 1 more
- Vsnl1: (TS23, immunohistochemistry) PMID:22138150
- Lmo2: (TS23, RNA in situ) PMID:21267068
- S100a10: (TS23, RNA in situ) PMID:21267068
- Ablim3: (TS23, RNA in situ) PMID:21267068
- Slc35g2: (TS23, RNA in situ) PMID:21267068
- Mdk: (TS22, immunohistochemistry) PMID:7867507; (TS21, RNA in situ) PMID:30825522
- Dipk1c: (TS23, RNA in situ) PMID:21267068
- Elavl2: (TS23, RNA in situ) PMID:21267068
- Idi1: (TS23, RNA in situ) PMID:21267068
- Tmeff1: (TS23, RNA in situ) PMID:11025219
- Tubb6: (TS23, RNA in situ) PMID:21267068
- Etv5: (TS27, RNA in situ) PMID:18270576; (TS24, RNA in situ) PMID:18270576; 1 more
- Rfx7: (TS22, RNA in situ) PMID:15496829
- Cntnap2: (TS23, RNA in situ) PMID:21267068
- Pafah1b1 (platelet-activating factor acetylhydrolase, isoform 1b, subunit 1): (TS23, RNA in situ) PMID:21267068
- Tubb3: (TS19, immunohistochemistry) PMID:31653921; (TS19, immunohistochemistry) PMID:15733660; 11 more
- Ccnb2: (TS20, RNA in situ) PMID:18270576; (TS24, RNA in situ) PMID:18270576; 1 more
- Aldoart2: (TS23, RNA in situ) PMID:21267068
- Dusp18: (TS23, RNA in situ) PMID:21267068
- Gzmn: (TS23, RNA in situ) PMID:21267068
- Wnt5b: (TS23, RNA in situ) PMID:21267068
- Sanbr (SANT and BTB domain regulator of CSR): (TS23, RNA in situ) PMID:21267068
- Foxo3: (TS27, RNA in situ) PMID:18270576; (TS20, RNA in situ) PMID:18270576; 1 more
- Tcf19: (TS20, RNA in situ) PMID:18270576; (TS24, RNA in situ) PMID:18270576; 1 more
- Pcdh15: (TS24, RNA in situ) PMID:11429292
- Snap91: (TS23, RNA in situ) PMID:21267068
- Mir452: (TS23, RNA in situ) PMID:21267068
- 5031439G07Rik: (TS23, RNA in situ) PMID:21267068
- Ppp1r1a: (TS23, RNA in situ) PMID:21267068
- Pax6: (TS24, immunohistochemistry) PMID:22411557; (TS24, immunohistochemistry) PMID:8756438; 23 more
- Tubb4a: (TS23, RNA in situ) PMID:21267068
- Snapc3: (TS23, RNA in situ) PMID:21267068
- Scrn1: (TS23, RNA in situ) PMID:21267068
- Gpatch3: (TS23, RNA in situ) PMID:21267068
- Numb: (TS21, immunohistochemistry) PMID:23197712; (TS25, immunohistochemistry) PMID:23197712; 5 more
- Zcchc12: (TS23, RNA in situ) PMID:21267068
- Cdh2: (TS21, RNA in situ) PMID:12126948; (TS23, RNA in situ) PMID:21267068; 1 more
- Ppp2r5c: (TS23, immunohistochemistry) PMID:18432318
- Chst15: (TS23, RNA in situ) PMID:21267068
- Opa1 (OPA1, mitochondrial dynamin like GTPase): (TS24, immunohistochemistry) PMID:15161824; (TS25, immunohistochemistry) PMID:15161824
- Isl1 (ISL1 transcription factor, LIM/homeodomain): (TS22, immunohistochemistry) PMID:16815098; (TS21, immunohistochemistry) PMID:27532212; 13 more
- Taf3: (TS23, RNA in situ) PMID:21267068
- Fam184b: (TS23, RNA in situ) PMID:21267068
- Gtf3c2: (TS23, RNA in situ) PMID:21267068
- Emb: (TS23, RNA in situ) PMID:21267068
- Sod2: (TS23, RNA in situ) PMID:21267068
- Pam: (TS23, RNA in situ) PMID:21267068
- Mir466g: (TS23, RNA in situ) PMID:21267068
- Gabrd (gamma-aminobutyric acid (GABA) A receptor, subunit delta): (TS23, RNA in situ) PMID:21267068
- Tubg2: (TS26, immunohistochemistry) PMID:20592197; (TS22, immunohistochemistry) PMID:18239929; 1 more
- Bhlhb9: (TS23, RNA in situ) PMID:21267068
- Clcn2 (chloride channel, voltage-sensitive 2): (TS23, RNA in situ) PMID:21267068
- Diras1: (TS23, RNA in situ) PMID:21267068
- Apc: (TS21, RNA in situ) PMID:21856776; (TS23, RNA in situ) PMID:21267068
- Rho: (TS26, immunohistochemistry) PMID:20592197
- D930028M14Rik: (TS23, RNA in situ) PMID:21267068
- Galnt10: (TS24, RNA in situ) PMID:11159923
- Otx2: (TS26, RNA in situ) PMID:11180952; (TS20, RNA in situ) PMID:28288836; 8 more
- Csdc2: (TS23, RNA in situ) PMID:21267068
- Spaar: (TS23, RNA in situ) PMID:21267068
- Rlim: (TS24, RNA in situ) PMID:29650591; (TS26, RNA in situ) PMID:29650591; 1 more
- Eml6: (TS23, RNA in situ) PMID:21267068
- Hmx1: (TS19, RNA in situ) PMID:9628823; (TS26, RNA in situ) PMID:18423520
- Ap3m2: (TS23, RNA in situ) PMID:21267068
- Tgfb2: (TS24, RNA in situ) PMID:1707784
- Mir670 (microRNA 670): (TS23, RNA in situ) PMID:21267068
- A130023I24Rik: (TS23, RNA in situ) PMID:21267068
- Tfap2b: (TS23, RNA in situ) PMID:31638440; (TS25, immunohistochemistry) PMID:22411557; 3 more
- Osbpl6: (TS23, RNA in situ) PMID:21267068
- Bltp2: (TS23, RNA in situ) PMID:21267068
- Atf5: (TS23, RNA in situ) PMID:21267068
- Dnmt3a (DNA methyltransferase 3A): (TS25, immunohistochemistry) PMID:16288735
- Ephb1: (TS24, RNA in situ) PMID:18417618; (TS23, RNA in situ) PMID:18417618; 1 more
- Msx1: (TS22, RNA in situ) PMID:23624311
- Grip1: (TS23, RNA in situ) PMID:21267068
- Sfrp4: (TS23, RNA in situ) PMID:9739103
- Grik5: (TS23, RNA in situ) PMID:21267068
- Id3: (TS24, RNA in situ) PMID:8989524
- Abcc5: (TS23, RNA in situ) PMID:21267068
- Cxxc4: (TS23, RNA in situ) PMID:21267068
- Clcn6: (TS23, RNA in situ) PMID:21267068
- Calb2: (TS28, immunohistochemistry) PMID:32994318
- Lin7a (lin-7 homolog A, crumbs cell polarity complex component): (TS23, RNA in situ) PMID:21267068
- Nuak1: (TS23, RNA in situ) PMID:21267068
- Uck2: (TS23, RNA in situ) PMID:21267068
- Hdac10: (TS23, RNA in situ) PMID:21267068
- 2310057M21Rik: (TS23, RNA in situ) PMID:21267068
- Scn3b (sodium channel, voltage-gated, type III, beta): (TS23, RNA in situ) PMID:21267068
- Sv2b: (TS23, RNA in situ) PMID:21267068
- Esm1: (TS23, RNA in situ) PMID:21267068
- Ctse: (TS23, RNA in situ) PMID:21267068
- Onecut2: (TS23, RNA in situ) PMID:21267068
- Rgs7: (TS23, RNA in situ) PMID:21267068
- Rtl8a: (TS23, RNA in situ) PMID:21267068
- Eif4g3: (TS23, RNA in situ) PMID:21267068
- Atp6v1b1: (TS23, RNA in situ) PMID:21267068
- Fbxo21: (TS23, RNA in situ) PMID:21267068
- Rps6ka2: (TS23, RNA in situ) PMID:21267068
- Ppp1r21: (TS23, RNA in situ) PMID:21267068
- Pxt1: (TS23, RNA in situ) PMID:21267068
- Ppp6r2: (TS23, RNA in situ) PMID:21267068
- Gja10: (TS28, knock-in reporter) PMID:27022629
- Begain: (TS23, RNA in situ) PMID:21267068
- Palm: (TS24, immunohistochemistry) PMID:15969763
- Smarcd3: (TS22, immunohistochemistry) PMID:18816825
- Disp2: (TS23, RNA in situ) PMID:21267068
- Itch: (TS23, RNA in situ) PMID:21267068
- 4930555G01Rik: (TS23, RNA in situ) PMID:21267068
- Rtn4 (reticulon 4): (TS23, RNA in situ) PMID:21267068
- Slco5a1: (TS23, RNA in situ) PMID:21267068
- Fbxl22: (TS23, RNA in situ) PMID:21267068
- Ap3b2: (TS23, RNA in situ) PMID:21267068
- Ids: (TS24, RNA in situ) PMID:20503373
- Dcc: (TS20, RNA in situ) PMID:10843775; (TS21, RNA in situ) PMID:10843775; 3 more
- Mycbp2: (TS23, RNA in situ) PMID:21267068

Identifier: EMAPA:18590
Parent terms: part of retina
Child terms with annotated genes: neural retinal epithelium (502); retina layer (1612)
